# ZNF551 (zinc finger protein 551)

Organism: Homo sapiens
Source: ChEA3 tissue library, osteoblast
Content: genes co-expressed with the factor in samples of this tissue

Co-expressed genes (300):
XPO4 ASTE1 SMARCAD1 FASTKD2 GTF3C4 ZNF678 MIER3 LINS1 ZNF184 PPP4R1 ARMCX5 ZBTB33 G3BP1 CHD1 ZBTB6 RIF1 PARG HEATR1 ZKSCAN2 SETMAR ZNF398 OPA1 NUP133 UBR1 ZNF507
EPC2 ZBTB24 COP1 CAND1 ZNF304 NCBP1 CAMSAP1 ATAD2B TOMM70 AC092835.2 POGK UTP20 ZNF484 PDS5A BAG5 WDR36 CAPRIN1 PDIK1L ZNF845 ZSCAN12 TET2 AFG3L2 ABHD17B TNKS2 ASB7
ZNF35 MFAP3 RBM12 MED13 ZNF627 URB2 TAF2 ZNF587B GAPVD1 USP38 ZNF644 TASOR2 USP22 AQR CCNT1 DDI2 NRIP1 WRN REPS1 MYNN ZNF823 PBRM1 ZNF14 ZNF613 PRKAR2A
NUFIP2 CUL5 NSUN3 ZNF92 ZNF649 SMAD1 FOXN2 MAPK1 BCLAF1 PIK3R4 OBI1 DICER1 ZBTB10 AZIN1 MCPH1 LARP1B ZNF17 ZBTB5 ICE1 N4BP2 RP11-113D6.10 CDC42SE2 SHLD2 TRAPPC8 NAA25
ZNF624 ACACA ZNF81 SYNJ2 PDE7A ZNF136 BEND3 CDC42 ZNF776 NUP98 ANKRD18EP RP11-701H24.9 NUDT11 TMED8 AGTPBP1 HYCC1 ATR CLTC SLC71A1 CLASP2 STAG1 TMTC3 DHX57 GRPEL2 OTULIN
RBM12B SMAD5 ZBTB14 CTNNA1 PDZD8 ZNF614 ARHGAP42 SELENOI NOL10 KAT14 ZSCAN31 GLUD1 UBE3A PTAR1 CPSF2 LRRC58 TMX2P1 ARID2 LTN1 MIB1 PTBP3 ZNF799 IDE LEMD3 PLEKHF2
RICTOR RLIM PPP6R3 RPS6KC1 ZNF879 ZNF518B TATDN2P2 TOPORS EDRF1 PHF20L1 ANAPC1 USP24 TNPO3 FRS2 ACSL3 ANKRD13C IPO5 CMTM6 IFT70B TPP2 CCNJ CTDSPL2 UBE3C ZNF782 RO60
ANKRD50 SMAD4 ARL5A PUS7 ZZZ3 PRDM4 RBBP5 MRPS31P4 RP11-1415C14.3 PANK3 MACO1 CHUK SETX C9orf72 RANBP6 ERCC6L2 CUL2 PIKFYVE MAPK6 POLR1F ZNF518A RNGTT FBXO28 KIF1B EIF4G2
PYGO1 TADA1 ZBTB39 POLR3B TMEM33 ZNF354C KDM5A NSD1 KLHL9 RP11-598P20.3 KLHL8 MTDH ZNF322 ALMS1 AHCTF1 USP9X ZNF548 MGA SNRK ZXDB WDR82 DDX31 ITCH WDR3 DENND6A
MTMR9 TARS1 TAS2R14 SEC31A SMCHD1 ZNF286A ZNF623 MAGI3 ZIK1 LMTK2 EXOC8 AL022067.1 CFAP97 POLR1A ZXDA ZNF324 KLF12 PAFAH1B2 ZNF57 NHEJ1 ZNF324B ZMYM4 SP3 MSL2 IARS1
ZFAND4 CCDC150P1 XPNPEP1 CDYL USP15 LMBR1 USP45 NBN ZNF132 DENND5A THADA ZNF586 TAOK1 ZNF24 ZNF148 DIS3 TRAF6 SHPRH CAMSAP2 LNX2 MTMR12 XPO5 ATG2B PUS7L ACTR8
PRKD3 SLC22A16 ZNF407 INO80 ZBTB41 ZYG11B ATMIN CHD4 HECTD1 RBM45 USP13 LARS1 PALS2 ZNF491 GNA13 CASP8AP2 MED17 MAN1A2 ZNF805 KLHL15 POT1 THUMPD1 NFATC3 ZNF254 CMTR2
